# MYB83 (AT3G08500)

Organism: Arabidopsis thaliana
Source: AGRIS AtRegNet

Confirmed direct targets, PMID 25533953 (4):
4CL1 C4H HCT IRX1

Confirmed direct targets, activated (1):
- MYB63 (myb domain protein 63)

Confirmed direct targets, activated, PMID 22197883 (26):
BLH3, MYB54, PAL1, ROP1, IAA28, MYB4, BLH2, MYB58, BEL10, bZIP6, AT1G66810, MYB52, ROP2, 4CL3, ARAC5, ATCAD4, MYB7, KNAT7, MYB32, PAL4, IRX14-L, TRY, UXS3, CCoAOMT1, BLH6,
MYB6
